GO term: cytoplasmic microtubule organization
Species: Arabidopsis thaliana
Database: Gene Ontology annotations
Description: A process that is carried out at the cellular level which results in the assembly, arrangement of constituent parts, or disassembly of structures formed of microtubules and associated proteins in the cytoplasm of a cell.
Identifier: GO:0031122
Synonyms: cytoplasmic microtubule organisation
Parent terms: is a microtubule cytoskeleton organization; is a supramolecular fiber organization
Child terms with annotated genes: cortical microtubule organization (44)
Aspect: biological process
Evidence codes: IBA biological aspect of ancestor; IEA electronic annotation; IMP mutant phenotype

Genes annotated directly (3):
- GCP2 (gamma-tubulin complex protein 2): involved in, IEA
- RIC1 (ROP-interactive CRIB motif-containing protein 1): acts upstream of or within, IMP PMID:15766531
- TUBG1 (gamma-tubulin): involved in, IEA

Genes annotated directly: involved in, IBA (7):
GCP4 AT1G61780 SPC98 AT1G20570 AT3G43610 AT5G17410 EMB2804

Further genes annotated to more specific terms (43):
AIP3 AT2G28620 AT3G01015 AT3G23090 AT4G18570 CESA6 CKL6 CLASP CSI1 ERH3 GH9A1 MAP18 MAP65-1 MPB2C MPK18 MPK4 NEK5 NEK6 Nek7 NP2 NP3 OFP1 OFP5 PCAP1 PDF2
PFD1 PFD3 PFD5 PFD6 PHS1 PLP3a PLP3b RAC3 RIP3 ROP2 SP1L1 SP1L2 SP1L3 SP1L4 SP1L5 SPK1 SPR1 ZWI
